L-glutamate transmembrane transporter activity
Danio rerio, Gene Ontology annotations

Enables the transfer of L-glutamate from one side of a membrane to the other. L-glutamate is the anion of 2-aminopentanedioic acid.

Identifier: GO:0005313
Parent terms: is a dicarboxylic acid transmembrane transporter activity; is a acidic amino acid transmembrane transporter activity; is a L-amino acid transmembrane transporter activity
Child terms with annotated genes: cystine:glutamate antiporter activity (1); L-glutamate uniporter activity (3)
Aspect: molecular function
Evidence codes: IBA biological aspect of ancestor; IEA electronic annotation

Genes annotated directly (2):
- slc25a22a (solute carrier family 25 member 22a): enables, IBA; IEA
- slc25a22b (solute carrier family 25 member 22b): enables, IBA; IEA

Genes annotated directly: enables, IBA (6):
- slc1a2b (solute carrier family 1 member 2b)
- slc17a6a (solute carrier family 17 member 6a)
- slc17a7b (solute carrier family 17 member 7b)
- slc1a6 (solute carrier family 1 member 6)
- slc17a6b (solute carrier family 17 member 6b)
- slc17a8 (solute carrier family 17 member 8)

Further genes annotated to more specific terms (1):
slc7a11
